Gene list: PMC9099323-44229 2022 5 MOESM1 ESM.xlsx-GSE39411 Down-regulated DEGs-Table S5 List Of Identified DEGs By The GEO2R Analysis Of GSE9411 GEO Datasets P-value 0 05 logFC -2
Species: Homo sapiens
Database: Enrichr library Rummagene signatures
Study: PMC9099323, GSE39411, GSE9411
Set type: gene sets mined from supplementary tables of open-access papers
Resource: https://rummagene.com/

Labelled down (54):
- ABCA6 (ATP binding cassette subfamily A member 6)
- ABCA9 (ATP binding cassette subfamily A member 9)
- ADTRP (androgen dependent TFPI regulating protein)
- ATP11A (ATPase phospholipid transporting 11A)
- ATXN1 (ataxin 1)
- BCL2 (BCL2 apoptosis regulator)
- CCDC88A (coiled-coil and HOOK domain protein 88A)
- CD5 (CD5 molecule)
- CELSR1 (cadherin EGF LAG seven-pass G-type receptor 1)
- CKAP4 (cytoskeleton associated protein 4)
- CLNK (cytokine dependent hematopoietic cell linker)
- COL9A2 (collagen type IX alpha 2 chain)
- CREB3L2 (cAMP responsive element binding protein 3 like 2)
- CTLA4 (cytotoxic T-lymphocyte associated protein 4)
- FGR (FGR proto-oncogene, Src family tyrosine kinase)
- FILIP1L (filamin A interacting protein 1 like)
- FMOD (fibromodulin)
- FOXP1 (forkhead box P1)
- GAB1 (GRB2 associated binding protein 1)
- GDF7 (growth differentiation factor 7)
- GGA3 (golgi associated, gamma adaptin ear containing, ARF binding protein 3)
- HS3ST1 (heparan sulfate-glucosamine 3-sulfotransferase 1)
- ISCU (iron-sulfur cluster assembly enzyme)
- LEF1 (lymphoid enhancer binding factor 1)
- MCOLN2 (mucolipin TRP cation channel 2)
- METTL8 (methyltransferase 8, tRNA N3-cytidine)
- NCOR2 (nuclear receptor corepressor 2)
- NEK3 (NIMA related kinase 3)
- PGGHG (protein-glucosylgalactosylhydroxylysine glucosidase)
- PIGR (polymeric immunoglobulin receptor)
- PITPNM2 (phosphatidylinositol transfer protein membrane associated 2)
- PMAIP1 (phorbol-12-myristate-13-acetate-induced protein 1)
- PPP1CC (protein phosphatase 1 catalytic subunit gamma)
- PTPN12 (protein tyrosine phosphatase non-receptor type 12)
- RASGRF1 (Ras protein specific guanine nucleotide releasing factor 1)
- RESF1 (retroelement silencing factor 1)
- ROR1 (ROR family WNT receptor 1)
- RPA1 (replication protein A1)
- RRAS2 (RAS related 2)
- SERINC5 (serine incorporator 5)
- SFMBT1 (Scm like with four mbt domains 1)
- SGPP1 (sphingosine-1-phosphate phosphatase 1)
- SH3BP5 (SH3 domain binding protein 5)
- SIAH1 (siah E3 ubiquitin protein ligase 1)
- SKAP1 (src kinase associated phosphoprotein 1)
- SMYD4 (SET and MYND domain containing 4)
- SNX18 (sorting nexin 18)
- TCF4 (transcription factor 4)
- TEAD2 (TEA domain transcription factor 2)
- TESC (tescalcin)
- TLK1 (tousled like kinase 1)
- UGCG (UDP-glucose ceramide glucosyltransferase)
- WHRN (whirlin)
- YME1L1 (YME1 like 1 ATPase)
